Set: PMC3680431 F7
Species: Homo sapiens
Database: Enrichr library PFOCR Pathways 2023
Study: PMC3680431
Set type: genes read from a pathway figure of a published paper
Resource: https://pfocr.wikipathways.org/

Genes (9):
- TLR2 (toll like receptor 2)
- MMP13 (matrix metallopeptidase 13)
- TLR4 (toll like receptor 4)
- MMP1A
- CD36 (CD36 molecule (CD36 blood group))
- MMP3 (matrix metallopeptidase 3)
- GC (GC vitamin D binding protein)
- IL6 (interleukin 6)
- MMP1 (matrix metallopeptidase 1)
